Organism: Pseudomonas aeruginosa PAO1
Source: Gene Ontology annotations
Aspect: biological process
Evidence codes: IBA biological aspect of ancestor; IEA electronic annotation

Genes annotated directly (1):
- metG (methionine--tRNA ligase): involved in, IEA; IBA

GO term: methionyl-tRNA aminoacylation
The process of coupling methionine to methionyl-tRNA, catalyzed by methionyl-tRNA synthetase. The methionyl-tRNA synthetase is a class-I synthetase. The activated amino acid is transferred to the 2'-OH group of a methionine-accetping tRNA. The 2'-O-aminoacyl-tRNA will ultimately migrate to the 3' position via transesterification.
Identifier: GO:0006431
Parent terms: is a tRNA aminoacylation for protein translation
